# G-quadruplex RNA binding

Organism: Bos taurus
Source: Gene Ontology annotations
Aspect: molecular function
Evidence codes: EXP inferred from experiment; IBA biological aspect of ancestor; IEA electronic annotation; ISS sequence or structural similarity

Binding to a G-quadruplex RNA structure, in which groups of four guanines adopt a flat, cyclic hydrogen-bonding arrangement known as a guanine tetrad.

Genes annotated directly (4):
- DHX30 (DExH-box helicase 30): enables, IBA
- DHX36 (DEAH-box helicase 36): enables, ISS; IBA; IEA
- MCRS1 (microspherule protein 1): enables, IEA
- PRNP (prion protein): enables, EXP (has input RNAcentral:URS000080E0D2_32630) PMID:24803670

Identifier: GO:0002151
Synonyms: G quadruplex binding; G quartet RNA binding
Parent terms: is a RNA binding
